Organism: Homo sapiens
Source: Probes & Drugs

Targets (19):
- TGR: biochemical pActivity 4.85
- MEN1 (menin 1): biochemical pActivity 5.15
- FFP: biochemical pActivity 4.05
- IDO1 (indoleamine 2,3-dioxygenase 1): binding agent
- GPR139 (G protein-coupled receptor 139): agonist; biochemical pActivity 4.59
- LMNA (lamin A/C): biochemical pActivity 4.45
- BLM (BLM RecQ like helicase): biochemical pActivity 4.3
- TRPS: inhibitor
- WARS1 (tryptophanyl-tRNA synthetase 1): inhibitor
- PMP22 (peripheral myelin protein 22): biochemical pActivity 4.07
- KDM4E (lysine demethylase 4E): biochemical pActivity 4.5
- CASR (calcium sensing receptor): allosteric modulator; biochemical pActivity 4.4
- WARS2 (tryptophanyl tRNA synthetase 2, mitochondrial): inhibitor
- SLC36A1 (solute carrier family 36 member 1): inhibitor
- MPO (myeloperoxidase): biochemical pActivity 5.65
- TSHR (thyroid stimulating hormone receptor): biochemical pActivity 4.4
- KMT2A (lysine methyltransferase 2A): biochemical pActivity 5.15
- HIF1A (hypoxia inducible factor 1 subunit alpha): biochemical pActivity 4.9
- MAPT (microtubule associated protein tau): biochemical pActivity 4.4

Compound: TRYPTOPHAN
